developmental disorder of mental health
Homo sapiens, Harmonizome dataset DISEASES Text-mining Gene-Disease Association Evidence Scores

A disease of mental health that occur during a child's developmental period between birth and age 18 resulting in retarding of the child's psychological or physical development. (Human Disease Ontology, DOID_0060037)

Set type: disease
Association: gene-disease associations from automated text-mining of biomedical literature
Measurement: association by text-mining

Genes (1638):
MECP2, FMR1, OPRM1, DRD4, CDKL5, SLC6A3, ATRX, SHANK3, AFF2, POMC, NLGN3, PNOC, OPHN1, SLC6A4, DNAAF4, KIAA0319, SLC6A8, NRXN1, PDYN, UBE3A, DLG3, PTER, DCDC2, TAC1, CNTNAP2,
BDNF, OPRL1, TSC2, RELN, ARX, OXTR, GABRB3, PSENEN, PQBP1, CNR1, GRM5, IL1RAPL1, DRD5, RAI1, NPFF, ALDH3A2, TRPV1, NLGN4X, ARHGEF6, FOXP2, MAOA, FAAH, FXR2, SLC6A2, GAMT,
L1CAM, COMT, GDI1, CCK, PRSS12, KDM5C, SLC25A12, AP1M2, FOXG1, NPS, DCX, CC2D1A, DHCR7, GRN, AP2M1, SYNGAP1, FOS, APPL1, RPS6KA3, NIPBL, FXR1, OCRL, CYFIP1, ADRA2A, CUL4B,
CARS1, AUTS2, CHRNA7, SLC67A1, DRD2, PAK3, SHANK2, NLGN1, OXT, NTS, PAFAH1B1, DYRK1A, SLC16A2, HTR1A, CHRNA4, PCDH19, PAH, NOL3, SRGAP3, PHF8, TSC1, DBH, FTSJ1, OPRK1, CBS,
AVPR1A, NF1, EHMT1, HTR2A, ARHGEF9, CYP2D6, CYP2D7, TSPAN7, HOXA1, NGF, CHRFAM7A, CCKBR, GABRG3, PIGV, SMC1A, CNTN4, GRIN2B, CRBN, PEPD, PDLIM1, HRAS, EN2, KCNG1, SNRPN, DYM,
MCPH1, PTGS2, CHD8, PENK, MAPT, DLX5, NLGN2, CADPS2, TACR1, ATG4C, TMEM185A, TBR1, NDP, SMC3, PTCHD1, SLC9A6, TBX1, UPF3B, IMMP2L, ACSL4, MME, HTR3A, CREBBP, TRAPPC9, NRXN3,
SP6, MACROD2, CASK, SLITRK1, PHF6, GPHN, CRH, PAX6, SCN1A, GABRA5, SMARCA4, SHANK1, ARID1B, ADRA2C, RBFOX1, MTOR, ZEB2, FKTN, NRCAM, NEXMIF, GRIA1, ATP10A, HPRT1, TRPM8, ROBO1,
PVALB, AGA, KCNQ2, DAG1, TPH1, CALCA, ASPM, TH, STXBP1, ZC3H12D, NXF5, SMARCA2, CLN8, MED12, TBC1D24, STS, GTF2I, AP1S2, ADGRL3, DRD3, TCF4, IQSEC2, DMD, ARHGEF7, SLC9A7,
EFS, HTR1B, LAMP2, POMT1, SMS, ZNF81, NAGLU, KIAA0319L, CREB1, GRM1, CDK5RAP2, ADSL, UBE2A, MRPL19, F9, NTRK1, TPH2, MGP, GAD1, HTR2C, GCFC2, ZCCHC12, QDPR, ZNF41, YWHAE,
NPAS4, ACHE, ARRB2, AHI1, PIGO, TRPV6, FKRP, SHROOM4, VLDLR, ATP1A2, UBR1, INS, MED13L, ARHGAP18, WDR62, DOCK4, SLC9A9, MEF2C, CARS2, ZNF674, MRPL49, NPVF, NBEA, SOX3, GABRG1,
EP300, SULT2B1, TUSC3, KCNJ6, IMPACT, ABCA7, DLX6, ARHGAP1, CDH8, CCKAR, SRGAP2, SNAP25, DLGAP2, THRB, NPY, SYN1, KNG1, DIPK2A, ZMYM3, LEP, CACNA1C, STARD13, GK, SPG11, NRXN2,
H3-3B, H3-3A, SEMA3A, HRH3, PMM2, HSD17B10, AVP, DLX1, WDR45, FLNA, NUFIP2, DRD1, CHRM3, PTEN, MAP1B, ALDH5A1, ZC3H14, DSCAM, CCDC22, UBE2K, HOMER1, HMOX2, NPFFR1, GHRL, RAC1,
BBS1, NR0B1, GABRA4, CEP290, VCX3A, LAMA2, UBE2S, GABBR1, CYB5A, H3-7, POMT2, RAB3GAP1, AP1S1, CACNA1A, MBD6, DDHD2, ANK3, GRIN2A, TXNL4A, DOP1B, PGAP2, BCHE, CAPS2, KMT2B, LRP5,
UPF3A, GRIA3, DCAF17, RAC3, GTF2IRD1, NIPA2, FOXP1, IDS, NTNG1, DAXX, GABRA2, NHS, ZBTB18, CXXC1, TRPA1, MAOB, BBS4, ELP1, ADGRG1, SMARCA1, WT1, NSUN2, LAX1, AKT1, ZDHHC9,
VCX3B, LRRTM2, SLC18A2, SST, AGTR2, IGF1, C9orf72, WDR81, PRKN, BBS2, CDH9, CHAT, ZNF804A, NTNG2, MAST4, UBE3B, ZNF711, WBP11, F10, NPHP1, TDP2, KANSL1, SUOX, IKBKG, SETD5,
PHF21A, CALM1, SIL1, LXN, GRM7, HDAC8, LRFN5, PLAT, SATB2, RAB39B, CALM3, CALM2, MGLL, SHH, NPAS3, LETM1, TUBGCP5, CALY, SGCE, MCM8, CAMK2G, MAN2B1, CTNND2, GFAP, NDE1,
FRMPD4, HUWE1, WDR20, PTS, PEG10, PTPN11, NPFFR2, HCRT, HDAC4, SLC1A2, POMGNT1, AP4E1, GRIK2, JAG2, SIN3A, MGAM, PCDH9, SLC17A5, ZFYVE26, MDGA2, TAS2R1, ARL6, MPP3, DNAH8, ATP8A2,
KCNJ9, ASPA, PRRT2, RAB11FIP5, TARDBP, MNX1, KIRREL3, ASTN2, KDM6A, OFD1, RNASE2, ZDHHC15, GIT1, DISC1, GCH1, AR, ARSL, IL1RAPL2, FGF19, ADCY2, IL6, CLN5, BCKDK, PRODH, SCN2A,
SNTG2, HTR7, GSTM1, SLC1A3, WNT2, OTC, HOXB1, LGI1, ADD2, NXF1, MTHFR, MKKS, PDSS1, PIGM, DAD1, NDN, GAN, S100B, ITSN1, PIGL, SRPX2, DIPK2B, CC2D2A, GABRB1, LIMK1,
LIG3, NSD2, ATP13A4, NLGN4Y, CNKSR2, MCOLN1, OPRD1, GRIA2, EXOC6B, PGK1, SKP1, LRRTM1, HTR1D, LINC01551, GRIK4, DMRT1, AP4M1, CYFIP2, NPPB, DIP2A, RAD21, TRH, NIPA1, LRRN1, NTF3,
SRY, CUL4A, FCN3, ASMT, MLX, TMEM47, HAND1, GPRIN2, P2RX3, GATM, TXNRD2, HNRNPU, NUFIP1, NXF2B, RASGEF1B, NXF2, SLC1A1, TRPC5, ELN, ALX4, CHD7, PCDH10, MBP, STIL, CORT,
CAT, CSN1S1, GABBR2, HAPSTR1, SCAMP5, AMMECR1, SHOX, CA2, OFCC1, NCS1, FOXL2, ARFGEF2, SOD2, EMX2, KCNJ16, SEMA5A, PRPF40A, ZNF280D, TBCE, ABCA2, FSIP1, APOE, COX20, KCTD13, CGA,
SIM2, CNR2, HERC2, SMARCE1, HCRTR1, VPS13B, TSHZ1, B3GLCT, SCN8A, GAD2, SCN10A, KARS1, GABRD, NDUFB8, GLRB, KCNJ10, CALB1, MANBA, RGS20, EMX1, CDC42, CNTN6, ZC4H2, GNAS, AP4B1,
AMY2A, SCN3A, NOVA2, ZMYM6, VCX2, BPI, MAB21L1, MMD, ALB, SNAP23, RPGRIP1L, A4GALT, GRM8, RAB3A, FTCD, JARID2, ZBTB24, MAN1B1, UGT2B7, F2, INPP5B, CAMKMT, SLC2A1, MLH1, IL1B,
GTF2IRD2, TRPS1, CRP, TRPV3, DICER1, KCNQ3, TMLHE, CEP41, TAP1, CD38, ZNF407, CHRNA2, DNM2, NPBWR1, MPPED2, C4B, LRCH4, STRN4, TBC1D7, FUS, PYCR1, ANKRD11, AGO1, TBX3, CPAP,
PLEKHG3, APP, GAA, ZNF124, TF, ABCB1, PRL, AMY1C, AMY1A, AMY1B, SLC32A1, ZBTB20, TAT, RAB40AL, GNPAT, GALT, CLIC2, SYP, NTSR2, INPP5E, VIPR2, KCNC3, AVPR2, ZNF214, FMR1-AS1,
ARHGAP11B, MBTPS2, GABRA3, CACNA1H, DLD, EFNB1, NAP1L3, TAOK2, UROC1, ZNF630, THOC6, RNF181, PEX16, SLC6A1, PRRC2A, PSG3, ROBO2, ATCAY, NSMCE3, OMG, DLG4, KLF13, COPG2, CMIP, IRAK1,
ROBO3, CYP27A1, EPGN, IRF6, ABAT, HCN1, ITPR1, EIF4A3, PTH, GATAD2B, NDUFB11, ELP4, HTR5A, LRRN3, LBR, ANOS1, KCNT1, ZNF778, STEEP1, KLHL15, CCDC77, TMEM161B, NPY4R, TM2D3, APPL2,
LYSMD3, PGPEP1L, TDO2, SESTD1, ARHGAP39, GFOD1, THUMPD3, NHSL2, MRPL34, CC2D1B, ZNF528, BTBD6, CTNNA3, SCML2, IDUA, OTX2, UPB1, DNMT3B, BRWD3, MTMR10, FSHB, SPTBN1, ADNP, PCBD1, ATP2B2,
MED13, AMER1, OTUD7A, TUBA1A, ANPEP, GPX1, ARRB1, SIM1, NTRK2, ADRA2B, CD99L2, SNX14, KCNJ3, F3, FBXO45, INTS8, CAPRIN1, BTBD9, CHST7, RBFA, RNF216P1, DBF4B, SUSD4, GABRG2, PTGS1,
ST14, ZBTB21, DLL1, CNOT2, KIF26B, BCOR, NDUFS7, CYP3A4, GPX5, MAP2, AGO2, GRPR, CRHR1, MTFMT, GCG, TAAR1, TBCD, GPX4, CDH15, KCNJ12, ASIC2, MPLKIP, TMEM67, INPP5A, ANK1,
CHD6, ARC, RBM8A, MED23, LRRC37A3, LRRC37A, HDAC9, PIGT, FA2H, MAP2K2, PURA, NCOA2, CNTLN, EVI2A, PPT1, KCNT2, RGS7BP, UNKL, DIPK1C, DIPK1B, CNPY1, FBXO33, CCDC7, SPACA5B, SLC38A10,
ITPA, VCX, ZNF182, TSSK3, TAS2R3, THOC2, ST7-OT4, SFT2D1, SLITRK2, SEMA3F, CHRM4, SNX13, RPIA, GUCY2C, RPS6KA6, NEU1, RABL2A, RABL2B, GPC5, ZBBX, VIP, MAP2K1, TRARG1, SGSH, CTTNBP2,
AVPR1B, GRIK1, WASF3, CA8, SLC25A43, RNMT, ASRGL1, FARP2, RAD54L2, WDR5, BBS5, EVI2B, KCNK9, SLC17A7, JAKMIP1, KCND2, CLCN5, ATP2C2, MKRN3, HAND2, GLI3, ADORA2A, PRORP, GLDC, IGSF1,
DCXR, DYNC2I1, XG, IYD, ZC3H13, HCFC1, NSUN6, ARL17B, ARL17A, ZNF232, SSPOP, PCMTD2, COMMD8, NELFA, TBL1X, APBA2, NXPH1, NPR1, TMCO1, PAPOLG, DNAJC13, PKN1, SYT1, ALAS2, CLOCK,
TNF, SMG6, LY96, H4C3, H4C2, H4C1, H4C6, H4C5, H4C4, H4C12, H4C11, H4C9, H4C8, RORA, NXF3, H4C15, AHDC1, H4C14, CNTNAP1, SMUG1, PIK3C2A, H4C13, DGCR8, H4C16, MYT1L,
GLRA3, MOCS1, TAF2, RBM10, RPS6, SLITRK5, SLC35A1, MYO5A, GALR1, AP4S1, MARK1, PSEN1, DNMT3L, STX1A, C1QBP, PI4KA, CAMK2A, XDH, NAALADL2, MARCHF7, CDH10, KMT2A, PNPO, SLC12A6, MAGOH,
SOX5, COL4A5, GSK3B, TRIM32, GDNF, TBX6, PCDH17, ATM, FAM174B, TES, CTNNA2, FBXL14, ALG2, TMEM130, ADCYAP1, ZNF507, NDUFS4, C1QTNF7, PNPLA4, PPM1B, CNTNAP4, DMAP1, AKAP17A, NSUN4, SYN3,
LAP3, RAB3GAP2, SLC8A3, BLTP1, SPPL2C, GRIK5, CD4, GRM2, KCNA1, SETBP1, PTN, KAT6B, GLUD2, CALB2, VCY, BTD, VCY1B, PSMB4, NOP2, SLC16A8, FERD3L, CADM1, NOTCH1, ZMYND11, SPOPL,
GNRH1, FGD1, RGS17, SPMIP3, FAM168B, UBL7, DRC8, ZNF672, EMC8, PCDH11X, BEND2, PREPL, CP, HTN3, USP9X, LINC01587, AMPH, TSPOAP1, MC1R, BANF1, CPEB1, NICOL1, SH3BP5, PTH2, CSTB,
SPTAN1, MAP4, GMPR, MTR, HESX1, MAGOHB, CD79A, DCLK2, PRLHR, SLC1A7, PRMT1, GUSB, FNDC3A, SPR, DYNC1H1, ARSA, SLC6A12, FGF13, LAMC3, CKAP5, ACTB, ZMYM4, NDEL1, STAU1, WNK3,
WIZ, SLC4A10, LSG1, RBFOX3, CHD2, ACTG1, ASXL3, LHX6, BBS12, ZNF252P, NUDT14, MDFIC, FIGN, PRPS1, ST7, BSCL2, DYNC1LI2, AMER3, STRA6, NCAM1, GAL, HTR2B, ASCL1, IGFBP3, ATP6AP2,
VPS53, FEV, IQSEC3, ZKSCAN7, GLO1, GPC3, ZNF764, PER1, FGFR2, ITGA2, PRKAR1A, ERAS, GPC1, OR4M2, PNKP, FAM43A, DPP6, MC4R, FXYD1, KIF17, ALPL, RDH11, CLN3, SMARCB1, NALF2,
EFTUD2, PJA1, DBN1, SLC6A11, CTCF, SKIC3, KIF5C, KIFBP, NRP2, KCNJ5-AS1, GPR63, VPS37D, CORO7, PPFIA3, METRNL, KLHL32, GTF3C3, C9orf40, CARNMT1, ZFHX4, PRB3, TTLL11, CACNA1B, GJA1, PPIG,
NRG3, CHRNB2, TAB3, ALPG, FAM120C, ALPP, ZNF44, EIF4E3, GABRA1, CYP4V2, CDH12, PRDM10, FAM124B, MAPK3, CDK5, CD59, TENM1, HOXD13, NSUN7, CDH13, ADRA1A, PCDHB4, CAMTA1, MFSD8, CLASP2,
GABRB2, G6PD, ARHGAP11A, ALDH18A1, SLC25A22, GALR3, PCDH20, PC, NFASC, GNPTG, ADORA1, NRG1, ZDHHC14, ATAD1, ZNF212, RAP2C, PPP1R1B, ZNF18, KLF16, RTCB, DIP2C, TRAPPC8, ARID1A, AP5Z1, MPIG6B,
TRPV4, LRFN4, IFT22, GABRR2, MRM2, MORN4, RIPPLY3, SOD1, SNX3, PTH2R, MRGPRX1, FGFR3, PPP1R10P1, CEBPD, EIF4G2, GMPPA, PRLH, PRRG4, TYRL, KIF1A, CLK2, FOSB, KMT2E, ERBB4, WAC,
TLE2, ACOX3, TAC4, PAK1, NGFR, GMDS, GLRA2, MCF2L, PODN, INPP5J, TET1, PDE4D, AOX1, RHEB, ZNF519, NCKAP5L, ZFR2, NCAPH2, WDR7, KCTD3, SCOC, ENOPH1, DIPK1A, C17orf67, FMR1NB,
PITX3, ICE2, DIP2B, COX16, PCNT, HDAC1, CPVL, KAAG1, ENO2, TBX4, BDH1, ESCO2, PLP1, IRX2-DT, B3GALT6, NTF4, EFR3A, RANBP9, CPLX1, CGGBP1, NAGPA, AGO4, DOLK, SLC25A24, MIDN,
MAGT1, CRK, PER2, CACNA2D2, GLRA1, SERBP1, LATS1, CDK16, EIF4E, UBR5, PSTPIP1, RAPGEF4, AGPAT2, GTF2H4, ZNF271P, SLC47A2, ZXDB, CTDNEP1, ENTREP2, FAM156A, VSTM2B, TLE6, BCS1L, TLR4, SRPK2,
MAN2C1, PTCH1, ASL, APRT, PDE1A, GJD2, FBXO28, SAE1, MYLIP, CYB5R4, SHROOM3, GCDH, ERC1, PSMD14, HNF1B, GUK1, P2RX4, NCAPG2, KCNMB4, LRRTM4, AFF3, CHMP2B, FAN1, CLEC19A, LMO1,
PPCDC, EDNRB, POLA1, RORB, CDK5R1, SLC18A1, SLC35A3, GIT2, ITGB3, COQ5, MRPL43, ZNF536, TTLL6, ZRANB1, GPR37L1, PPP2R2D, UXT, ACOT13, TEFM, NODAL, POU3F4, ARHGEF4, USP11, UMPS, RASD2,
MYO9A, BOC, GOLGA6L2, SLC25A5, TP63, CYB5R5, TECR, CLIC6, RGPD4, PYY, RPL10, SH3RF2, NPTX2, PNMA2, CUTA, OTX1, HTR1E, DNMT1, MAPK8IP2, CYB5R1, ZDHHC3, MAP1LC3B2, SNAPC3, WDR4, MRPS18A,
ESYT2, SEH1L, PTGR3, STRIP1, STRIP2, DDX60L, VAT1L, FARP1, DECR1, NES, ARHGAP24, EFNB3, SEZ6L2, NEDD4L, RBM33, CAMP, ZDHHC12, REN, CASP3, BSN, DAO, ABHD14A, ATRNL1, CELF3, NSUN3,
CLCN2, NFRKB, CBLN1, AKT3, PEX5, SNRPD1, PCDHB1, PROS1, KIF24, CLDN11, RGS7, RGS4, EDNRA, TAFA2, UBTD2, GPRIN3, CYB5R2, SRSF10, PEX7, FAM135B, FZD9, SOS1, RHOA, SKIC2, MYEF2,
ARG2, TWNK, TP53TG3, PRTG, KLK3, TRPM1, C15orf32, PIGW, TRMT10A, ENKUR, RNF180, STXBP5, METTL3, P2RX2, HEPACAM2, IGSF9, SH3GL2, GINS2, IGBP1, FTH1, NALCN, ZNF74, IFT122, ALDH7A1, PTPRZ1,
NRF1, MBD5, SCMH1, UBE2H, MTRFR, COPS2, RCAN2, CACNB2, LRRC37A4P, MAMDC2, PPP1R3F, ZNF397, ATPAF2, MPST, L2HGDH, CMAS, DOCK7, DCDC1, WDFY2, IPO13, GSR, NFIX, AGAP1, MUC5B, TTR,
TOR1A, DNM1, SRC, TASL, FGF7, HFM1, CPED1, TYRO3, AGO3, GSTA1, LRRC4C, DPAGT1, AGPS, DCLK1, ARNT2, MBD4, SC5D, DGCR6, POLR1F, PIGP, TMPRSS5, CDX4, XYLT1, PLIN1, SPG21,
REPS2, FTL, CHCHD3, PARP11, UBE2QL1, GRIK3, SH3GLB2, TUBB2B, TRPC7, RGMB, PNCK, NXPH2, ZNF277, ST8SIA6, EXT2, SCN9A, GOLGA8G, GOLGA8F, GOLGA8EP, TDRD3, CDKN2A, ERLIN2, ADA, CBX5, ZIC1,
LMBRD1, TRPC3, HINT1, CTTNBP2NL, SMCO4, NECAB2, ASB1, NTRK3, USP34, DMPK, NCK2, VCP, GAP43, FOXC1, SLC4A4, SLC25A15, GSTA3, SLC5A7, MND1, TET3, AMELY, ZNF236, GORAB, GSTA2, CXXC5,
ADAMTS2, LCK, GSTA4, GLB1, DIO2, BBS10, TLE1, PICK1, SLC1A5, HYCC1, MCF2, RET, SRD5A3, TLNRD1, TCTN2, ZXDA, KDM5D, SLC35B4, ZRANB3, LRFN3, GSE1, CPN1, MRTFB, PLCH2, BBS7,
LYRM4, GJB6, FBN2, POMK, SH2B1, STK39, DDX39A, CDKL3, ZNF629, LRPAP1, GNB5, ZNF569, ZNF763, DPYD, ZNF501, MRPL3, NRBP2, BAMBI, NSDHL, FRAS1, DND1, CLMB, TRAPPC10, CACNG2, SLC22A23,
MYO16, CHD3, DDC, GATA4, TMEM164, PDXK, TWF2, STRN, NKX3-2, GBP6, DROSHA, EXD2, AQP11, TBC1D20, NSD1, LYVE1, PRKG2, TCEA1, PRICKLE2, UNC80, JMJD7-PLA2G4B, HEMK1, CNIH2, ASS1, GTF2H5,
GPR27, PGRMC2, KATNAL2, FBN1, AQP4, FTO, NF2, PFN2, TBL1XR1, MOCS3, FLAD1, HIRA, WDR13, ZDHHC17, PDE4B, HOXD1, EPC2, F8, FRA10AC1, PLEKHB2, SLU7, RNF182, OR10R2, AFF1, CCDC85C,
SLC9A1, GNAL, SLC18A3, CEP76, TTI1, WHAMMP3, PLA2G4B, UPP2, RAP1GDS1, GABRA6, ASB12, GPR155, PANK4, SUPT6H, MED22, TBP, REST, PON1, SPATA17, TAF1C, MLST8, NBN, PGAP1, SLC7A11, GRP,
MSN, LHX4, TECPR2, GPRASP2, CCBE1, CELF4, PABPC5, CNTN5, ACP1, SPOCK1, HBA2, ESR1, NDUFV3
